Organism: Candida parapsilosis CDC317
Source: Gene Ontology annotations
Aspect: biological process
Evidence codes: IEA electronic annotation

Genes annotated directly (2):
- CPAR2_300410 (ERMES complex subunit): acts upstream of or within, IEA
- CPAR2_110050 (ERMES complex Ca(2+)-binding regulatory GTPase): acts upstream of or within, IEA

Further genes annotated to more specific terms (13):
CPAR2_701740 DNM1 CPAR2_407590 CPAR2_502520 CPAR2_800920 CPAR2_405130 CPAR2_804530 CPAR2_601990 CPAR2_800380 CPAR2_405070 MSS51 CPAR2_103040 CPAR2_303160

GO term: mitochondrion organization
A process that is carried out at the cellular level which results in the assembly, arrangement of constituent parts, or disassembly of a mitochondrion; includes mitochondrial morphogenesis and distribution, and replication of the mitochondrial genome as well as synthesis of new mitochondrial components.
Identifier: GO:0007005
Synonyms: mitochondria organization; mitochondrial biogenesis; mitochondrial organization; mitochondrion biogenesis; mitochondrion organisation
Parent terms: is a organelle organization
Child terms with annotated genes: mitochondrial fission (2); mitochondrial membrane organization (5); mitochondrial respiratory chain complex assembly (7)
